Arteriovenous Fistula
Homo sapiens, Harmonizome dataset DisGeNET Gene-Disease Associations

Link: https://www.disgenet.org/browser/0/1/0/C1857693
Set type: disease
Association: gene-disease associations curated from genetic association studies
Measurement: genetic association by data aggregation from genome-wide association and other genetic association studies

Genes (7):
- ACE (angiotensin I converting enzyme)
- EPO (erythropoietin)
- ITGA2B (integrin subunit alpha 2b)
- REN (renin)
- TGFB1 (transforming growth factor beta 1)
- TNF (tumor necrosis factor)
- VEGFA (vascular endothelial growth factor A)
